Organism: Homo sapiens
Source: DGIdb

Targets (9):
- NR1I2 (nuclear receptor subfamily 1 group I member 2): PharmGKB
- TLR4 (toll like receptor 4): NCI
- ATXN2 (ataxin 2): DTC
- CYP7B1 (cytochrome P450 family 7 subfamily B member 1): NCI
- IL6 (interleukin 6): NCI
- ABCB1 (ATP binding cassette subfamily B member 1): PharmGKB
- IDH1 (isocitrate dehydrogenase (NADP(+)) 1): DTC
- CYP3A4 (cytochrome P450 family 3 subfamily A member 4): PharmGKB
- ERVW-4 (endogenous retrovirus group W member 4): inhibitor; ChEMBL

Compound: SAQUINAVIR
